fatty acid oxidation
Aspergillus nidulans FGSC A4, Gene Ontology annotations

The removal of one or more electrons from a fatty acid, with or without the concomitant removal of a proton or protons, by reaction with an electron-accepting substance, by addition of oxygen or by removal of hydrogen.

Identifier: GO:0019395
Parent terms: is a fatty acid metabolic process; is a lipid oxidation
Child terms with annotated genes: fatty acid alpha-oxidation (2); fatty acid beta-oxidation (43)
Aspect: biological process
Evidence codes: ISO sequence orthology

Genes annotated directly (1):
- ANIA_01921 (protein pexK): acts upstream of or within, ISO PMID:16978390

Further genes annotated to more specific terms (45):
- ANIA_00824 (protein scdA)
- ANIA_04009 (thiolase family protein)
- ANIA_09128 (enoyl-CoA hydratase/isomerase family protein)
- ANIA_05270 (acyl-CoA dehydrogenase family protein)
- pxa1 (putative peroxisomal ABC transporter (PXA1))
- ANIA_10841 (dodecenoyl-CoA isomerase)
- ANIA_01078 (enoyl-CoA hydratase/isomerase family protein)
- ANIA_05878 (putative peroxisomal 3-ketoacyl-coA thiolase (Kat1))
- ANIA_05852 (enoyl-CoA hydratase/isomerase family protein)
- ANIA_05287 (uncharacterized protein)
- swtcG
- ANIA_02716 (enoyl-CoA hydratase/isomerase family protein)
- ANIA_06767 (enoyl-CoA hydratase/isomerase family protein)
- ANIA_06752 (acyl-CoA oxidase aoxA)
- ANIA_02264 (uncharacterized protein)
- kat1 (putative 3-ketoacyl-CoA ketothiolase (Kat1))
- ANIA_06761 (acyl-CoA dehydrogenase family protein)
- ANIA_10512 (thiolase family protein)
- echA (enoyl-CoA hydratase echA)
- ANIA_02529 (enoyl-CoA hydratase/isomerase family protein)
- sidH (protein sidH)
- ANIA_01014 (ATP-binding cassette long-chain fatty acid transporter PXA2)
- ANIA_06699 (electron transfer flavoprotein subunit alpha/FixB family protein)
- ANIA_08280 (medium-chain fatty acid-CoA ligase faaB)
- ANIA_09041 (uncharacterized protein)
- ANIA_00370 (enoyl-CoA hydratase/isomerase family protein)
- ANIA_02896 (putative mitochondrial methylglutaconyl-CoA hydratase (Auh))
- ANIA_07320 (acyl-CoA dehydrogenase family protein)
- ANIA_05698 (thiolase family protein)
- ANIA_10278 (electron transfer flavoprotein subunit beta/FixA family protein)
- ANIA_10764 (chromatin-binding transcription regulator ADA2)
- ANIA_06051 (phytanoyl-CoA dioxygenase family protein)
- ANIA_01548 (oxidoreductase, short chain dehydrogenase/reductase family)
- mfp (bifunctional hydroxyacyl-CoA dehydrogenase/enoyl-CoA hydratase FOX2)
- ANIA_03880 (acyl-CoA dehydrogenase family protein)
- apdG
- ANIA_02577 (putative peroxisomal dehydratase)
- ANIA_02762 (acyl-CoA dehydrogenase)
- ANIA_10834 (uncharacterized protein)
- ANIA_01699 (putative acyl-CoA dehydrogenase)
- ANIA_09162 (acyl-CoA dehydrogenase family protein)
- ANIA_10214 (indolepyruvate decarboxylase family protein)
- ANIA_06394 (acyl-CoA dehydrogenase family protein)
- ANIA_05646 (3-ketoacyl-coA thiolase peroxisomal A precursor)
- ANIA_06765 (acyl-CoA oxidase aoxB)
